# Thymoma

Organism: Homo sapiens
Source: Comparative Toxicogenomics Database

Marker or mechanism genes (6):
- BSG (basigin (Ok blood group)): PMID 36574092
- PBRM1 (polybromo 1): PMID 24974848
- TP53 (tumor protein p53): PMID 24974848
- CDKN2A (cyclin dependent kinase inhibitor 2A): PMID 24974848
- CYLD (CYLD lysine 63 deubiquitinase): PMID 24974848
- BAP1 (BRCA1 associated deubiquitinase 1): PMID 24974848

Identifier: MESH:D013945
